GATA2_G1E_mm9_2
Mus musculus (genes given as human orthologs), Harmonizome dataset ENCODE Transcription Factor Binding Site Profiles

Set type: transcription factor binding site profile
Association: gene-transcription factor binding site profile associations by binding of transcription factor near transcription start site of gene in cell line
Measurement: transcription factor DNA-binding by ChIP-seq

Genes (71):
MRPL15, HINT1, OBP2A, GNL2, RPP25, BTBD17, BTG2, FAM117B, CRLF3, MC1R, IRF9, KRTAP10-7, DIO3OS, PPP1R15A, FAM227B, FITM2, PTPRVP, PLEKHA4, MIR1247, CISH, GPR132, ASIC4, SPATS2L, CIPC, SGF29,
RPS6KL1, SLC25A23, STK40, GUCD1, EEF2, ART4, SAV1, DIAPH3, PTPN7, RGS13, STIL, TSPOAP1, ALPK3, ZNF385A, GPR142, AK8, ADGRE5, PKD2L2, FLT3LG, UQCC4, ACTN3, CCDC74A, RASAL1, SNORD37, CCRL2,
CRB3, IL4, DIO3, DVL2, LSM4, ZNF207, ANKRD61, CEACAM3, SOX13, PHF13, ZDHHC24, CSF2RB, FPGS, KRTAP10-4, CTSE, RALA, PHF24, CD244, SSPN, BRMS1L, CALR
